U2 snRNP
Homo sapiens, Harmonizome dataset GO Cellular Component Annotations 2025

A ribonucleoprotein complex that contains small nuclear RNA U2. (Gene Ontology, GO_0005686)

Link: http://amigo.geneontology.org/amigo/term/GO:0005686
Set type: cellular component
Association: gene-cellular component associations from curated gene annotations
Measurement: association by literature curation

Genes (24):
SNRPN SF3A3 SNRPB RBMX2 SF3B1 SNRPE SNRPD3 SF3B3 SF3A2 SF3A1 SF3B6 SNRPB2 HTATSF1 SNRPA1 SNRPD2 SF3B2 SNRPF SF3B4 DDX46 SNRPG BUD13 SNIP1 SF3B5 PHF5A
